transmembrane signaling receptor activity
Aspergillus nidulans FGSC A4, Gene Ontology annotations

Combining with an extracellular or intracellular signal and transmitting the signal from one side of the membrane to the other to initiate a change in cell activity or state as part of signal transduction.

Identifier: GO:0004888
Synonyms: transmembrane signalling receptor activity
Parent terms: is a signaling receptor activity
Child terms with annotated genes: G protein-coupled receptor activity (6); osmosensor activity (2); transmembrane receptor protein kinase activity (1)
Aspect: molecular function
Evidence codes: IBA biological aspect of ancestor; IEA electronic annotation

Genes annotated directly (1):
- ANIA_08262 (protein gprH): enables, IEA

Genes annotated directly: enables, IBA (7):
- ANIA_01515 (uncharacterized protein)
- ANIA_03773 (EGFR-like transmembrane domain-containing protein)
- ANIA_03820 (uncharacterized protein)
- ANIA_04674 (uncharacterized protein)
- ANIA_05660 (protein wscA)
- ANIA_06927 (protein wscB)
- ANIA_07536 (uncharacterized protein)

Further genes annotated to more specific terms (8):
tcsB preB ANIA_09199 ANIA_03530 gprD ANIA_07041 preA gprC
